# negative regulation of protein localization to nucleus

Organism: Drosophila melanogaster
Source: Gene Ontology annotations
Aspect: biological process
Evidence codes: IBA biological aspect of ancestor; IEA electronic annotation

Any process that stops, prevents or reduces the frequency, rate or extent of protein localization to nucleus.

Genes annotated directly (2):
- wts (warts): involved in, IEA
- CG5445 (uncharacterized protein): involved in, IBA

Further genes annotated to more specific terms (2):
rdx S6kII

Identifier: GO:1900181
Synonyms: down regulation of protein localisation to nucleus; down regulation of protein localization in cell nucleus; down regulation of protein localization in nucleus; down regulation of protein localization to nucleus; down-regulation of protein localisation to nucleus; down-regulation of protein localization in cell nucleus
Parent terms: is a regulation of protein localization to nucleus; is a negative regulation of protein localization
Regulates: negatively regulates protein localization to nucleus
Child terms with annotated genes: negative regulation of protein import into nucleus (3)
